Organism: Homo sapiens
Source: Enrichr library MAGMA Drugs and Diseases
Set type: genes mapped to variants associated with a trait
Resource: https://github.com/nybell/drugsets/tree/main/DATA/GENESETS

Genes (57):
CAMK2B, ADORA3, PDE4D, PIK3CD, PDE1B, PDE4C, PDE1C, LPAR2, RYR2, PDE6B, ITPR3, NOS1, PDE9A, PDE7B, PDE1A, CYP3A4, PDE5A, PDE11A, PDE4A, PDE4B, CYP1A2, AR, CYP2C9, PDE3B, ITPR2,
PDE8B, RYR1, CYP2A6, CYP2C19, MYO9B, PDE3A, ADORA2B, PIK3CB, VDR, FGF2, ADORA1, TRPC1, PDE6A, PDE6C, PRKDC, GFAP, IL2RA, PDE10A, TOP1, GRM1, PDE7A, CYP2D6, ADORA2A, OGG1, RYR3,
ATM, PDE8A, SHH, PDE2A, PIK3CA, PTGER1, ITPR1

Set: Caffeine
